# LNCaP cell

Organism: Homo sapiens
Source: Enrichr library Tissue Protein Expression from ProteomicsDB
Set type: proteins with high abundance in a cell line or tissue by mass spectrometry
Resource: https://www.proteomicsdb.org/

Genes (301):
DNAAF11, EFNA5, MNX1, TM2D2, LRRC26, OR1E3, DDX53, PIWIL3, RNFT2, AURKAIP1, SOX30, PLPP5, BHLHA15, TBX1, IL1B, RHOBTB1, WSCD2, PCDHGA12, ZNF594, JDP2, SPRING1, CFAP418, MAGEA3, SKI, FOLH1B,
DHRS4L1, CDK19, CGRRF1, ANO9, POLR3GL, ABHD3, ANKH, HBEGF, SLC30A4, METTL6, PEX2, ZDHHC21, POMT2, MS4A14, MISO1, TRGV3, SLC25A37, ADAMTS2, STIMATE, TTC8, PTPDC1, IFT52, ZNF320, ZNF597, SYNPR,
COQ2, SPIN3, KASH5, NPRL2, HOXD12, PRELID3A, PRRG4, TTLL9, ADRB2, POLR3K, LINC00482, TMCO6, SDHAF4, SLC25A51, ZNF213, ZNF746, PNPLA1, KCNG4, CLEC4C, ZC3H6, PRR15L, WDR25, ZBTB41, MMP15, LPAR2,
TRIB3, SALL4, TEKTIP1, RWDD2A, ZNF319, SLC1A1, GALNT11, IGSF21, KLHDC1, SIVA1, MRNIP, DENND1B, PCMTD2, ADRA2A, PPP3R2, POMT1, ZSCAN12, ZMAT5, ZFP62, CCDC57, TOB2, HIVEP2, ZNF273, FAM178B, MKX,
TDG, SULT1C3, TBC1D14, SUSD1, RASL10B, YY2, SLC26A11, ZNF569, CYB5D2, NR2E3, PLEKHH3, NDFIP2, MRPL52, ANKRD6, XPA, GJA8, RNF145, PLA2G6, PABPC5, NT5M, RGP1, ANKRD20A4P, KLHDC7A, RCAN3, ZNF471,
SLC37A1, ZDHHC7, GABRG3, ENPP5, ZNF780A, DPY19L2P1, TEDC1, KIAA1210, REST, SECISBP2L, PIK3CD-AS1, ZNF689, EFNA3, SLC35A5, ASPNAT, FSCN3, AR, LRIG2, FNDC10, TMEM267, NAPEPLD, B4GALNT4, CHCHD10, MPP3, SPAG6,
BMP5, ARMH1, ZNF524, ASPHD1, MACIR, RFX3, RIMS1, PCDH20, SGMS2, KLK2, LPAR3, TNFAIP1, ANKRD13C, GRHL2, CEBPE, CCR7, ACSBG1, MIER3, DIRAS1, FLVCR2, KBTBD7, FIZ1, ZBTB43, MFAP3, OR5H2,
TUBG2, RAPSN, NIPA2, USP9Y, ZNF32, TRIM8, USP53, SLC35E2B, IQSEC3, SMAD9, ARHGAP44, SLC35D2, PPP1R15A, SLC41A2, GPR19, ANXA2P2, TTC22, ZNF397, RNF34, ADGRL1, IL1RAPL1, ACTMAP, DNAJB9, ZNF692, SYCE3,
GABRP, DGKI, ALKBH1, HOXB13, ATPSCKMT, YIPF1, SESN1, QTGAL, MFSD8, ZNF136, UBXN8, ASB3, SLC71A1, CCDC106, RGS12, USPL1, ZBED6, PMS2CL, NKX3-1, BBS5, KRCC1, CYP3A43, SCAND1, PGBD3, NEK4,
CDYL2, IMMP1L, CBX7, ACTL10, HIC2, TBC1D9, METTL22, AIRIM, STEAP1, EBF4, SLC45A3, ASIC1, GRHL3, ZNF595, SLC25A23, HACD4, ABHD18, SOX3, TRIM13, MMD, KDM4D, FBXW4, TNFAIP6, RNF187, STYXL2,
NEIL2, DTX4, NFKBIL1, NEU3, HPN, ELK1, GALNTL6, TRPV5, POLR2M, BICDL1, USP30, GP6, SERGEF, SP5, STXBP5L, ETV1, PDE6A, AKAP5, IFT70A, NETO1, SYCE2, SNAPC3, KCNN2, TRAIP, B3GALNT2,
MBIP, FAM185A, ECEL1, PSEN2, HDAC10, EGFL7, PLEKHB1, FBXL17, SLC11A2, ZSCAN30, MAF, STEAP2, ZNF618, RAPGEF6, NIPAL4, SLC43A1, GALNT9, ZDHHC4, SLC6A9, IRF7, PEX10, HYAL2, LTAP1, ZNF34, NDST3,
BCL2L11
